Organism: Homo sapiens
Source: miEAA, miRBase Cluster precursor

microRNAs (2):
hsa-mir-3190, hsa-mir-3191

microRNA set: chr19 47226942 47227019
